Organism: Homo sapiens
Source: GenCC gene-disease validity submissions

Genes (2):
- ADAMTS1 (ADAM metallopeptidase with thrombospondin type 1 motif 1): limited (autosomal dominant, Ambry Genetics)
- ERLEC1 (endoplasmic reticulum lectin 1): strong (autosomal dominant, PanelApp Australia) PMID:32442352

Disease: autosomal dominant prognathism
Identifier: MONDO:0008312
